Phenotype: increased metanephric mesenchyme apoptosis
Species: Mus musculus
Database: Mouse Genome Informatics, Mammalian Phenotype annotations of single-gene genotypes
Description: increase in the number of cells of the metanephric mesenchyme (MM) undergoing programmed cell death; usually due to failure of MM cells to interact with the ureteric bud (UB) tips after UB invasion
Identifier: MP:0011386
Synonyms: increased metanephric blastema apoptosis; increased metanephric mesoderm apoptosis; increased nephric mesenchyme apoptosis
Parent terms: is a abnormal metanephric mesenchyme morphology; is a increased embryonic tissue cell apoptosis

Genes whose perturbation gives this phenotype (14):
- Cdh4 (cadherin 4): Cdh4<tm1Semb>/Cdh4<tm1Semb> PMID:11839813
- Sall1 (spalt like transcription factor 1): Sall1<tm1Ryn>/Sall1<tm1Ryn> PMID:11688560; Sall1<tm2Ryn>/Sall1<tm2Ryn> PMID:11688560
- Bmp4 (bone morphogenetic protein 4): Bmp4<tm2Blh>/Bmp4<+> PMID:12631064
- Osr1 (odd-skipped related transcription factor 1): Osr1<tm1Jian>/Osr1<tm1Jian> PMID:16790474
- Grem1 (gremlin 1, DAN family BMP antagonist): Grem1<tm1Azun>/Grem1<tm1Azun> PMID:15201225
- Amer1 (APC membrane recruitment 1): Amer1<tm1.2Nbar>/Y PMID:21571217
- Ilk (integrin linked kinase): Ilk<tm9.1Ref>/Ilk<tm9.1Ref> PMID:19829382
- Wt1 (WT1 transcription factor): Wt1<tm1Jae>/Wt1<tm1Jae> PMID:8395349
- Fras1 (Fraser extracellular matrix complex subunit 1): Fras1<bl>/Fras1<bl> PMID:12766769
- Eya1 (EYA transcriptional coactivator and phosphatase 1): Eya1<tm1Rilm>/Eya1<tm1Rilm> PMID:10471511
- Ctnnbip1 (catenin beta interacting protein 1): Ctnnbip1<tm1Taki>/Ctnnbip1<tm1Taki> PMID:17803964
- Emx2 (empty spiracles homeobox 2): Emx2<tm1Sia>/Emx2<tm1Sia> PMID:9165114
- Ret (ret proto-oncogene): Ret<tm1Cos>/Ret<tm1Cos> PMID:8674430
- Bcl2 (B cell leukemia/lymphoma 2): Bcl2<tm1Sjk>/Bcl2<tm1Sjk> PMID:7840250
